interopercle
Danio rerio, Alliance of Genome Resources curated wild-type expression

Dermal bone that is located anterior to the subopercle and lying below and slightly ventral to the horizontal limb of the preopercle. The interopercle is a paired bone.

Identifier: ZFA:0000674
Synonyms: interopercles
Parent terms: is a dermal bone; part of opercular flap; part of dermatocranium; part of dorsal hyoid arch
Aspect: zebrafish anatomy

Genes expressed here (2):
- dlx2a (distal-less homeobox 2a): (Larval:Days 14-20, RNA in situ) PMID:16534783
- dlx3b (distal-less homeobox 3b): (Larval:Days 14-20, RNA in situ) PMID:16534783; (Larval:Days 7-13, RNA in situ) PMID:16534783
